Compound: dihydroergotamine
Species: Rattus norvegicus
Database: DrugCentral

Targets (9):
- Adra2c (adrenoceptor alpha 2C): pIC50 8.43; gpcr
- Adra2b (adrenoceptor alpha 2B): pIC50 8.43; gpcr
- Adra2a (adrenoceptor alpha 2A): pIC50 8.43; gpcr
- Adra1a (adrenoceptor alpha 1A): pIC50 8.3; gpcr
- Htr7 (5-hydroxytryptamine receptor 7): antagonist; pKi 6.8; gpcr
- Htr1b (5-hydroxytryptamine receptor 1B): pKi 9.416; gpcr
- Htr6 (5-hydroxytryptamine receptor 6): antagonist; pKi 8.3; gpcr
- Adra1b (adrenoceptor alpha 1B): pKi 8.349; gpcr
- Htr1a (5-hydroxytryptamine receptor 1A): pIC50 9.18; gpcr
